Organism: Homo sapiens
Source: KEA3, prePPI library
Content: binding partners predicted by PrePPI

Interacting proteins (757):
ABI1 ABL1 ABL2 ACTA1 ACTC1 ACTN2 ACVR1 ACVR2B ACVRL1 ADA ADD2 ADORA1 ADPRHL1 ADRA1A ADRA2B ADRB2 AGT AKT1 AKT2 ALDOA ALK ALPK2 ALPK3 AMHR2 AMOT
AMPH ANKRD2 ANKRD9 APBA1 APC APOE APP AQP11 AQP2 AQP5 AQP7 AQP8 AQP9 AR ARAP1 ARC ARG2 ARHGAP6 ARHGEF11 ARHGEF37 ARRB2 ASB10 ASB12 ASB15 ATM
ATP1A1 ATP1A2 ATP2A1 ATP2A2 ATXN1 AURKA AURKC AVP BARD1 BAZ1B BCAN BCAR1 BCL2 BCL3 BDNF BHLHE40 BIN1 BIRC7 BLOC1S6 BMP10 BMPR1A BMPR1B BMPR2 BMX BOC
BRAF BRCA1 BRSK1 BRSK2 BSN BTK BUB1B CACNA1A CACNA1H CACNA1S CACNG1 CACNG2 CALB1 CALML3 CAMK1 CAMK1G CAMK2A CAMK2B CAMK2D CAMK2G CAMKK1 CAMKK2 CAMKV CAMTA2 CASP10
CASP3 CASP8 CASQ2 CAV3 CCKBR CCL11 CCL24 CCL26 CCN2 CCNA2 CCNB1 CCND1 CCND3 CCNE1 CCNF CCNG2 CCNP CCNY CDC42BPG CDC42EP2 CDC42EP5 CDK1 CDK10 CDK13 CDK14
CDK15 CDK2 CDK4 CDK5 CDK5R1 CDK5R2 CDK6 CDKL2 CDKN2A CDKN2D CFTR CGREF1 CHEK1 CHRM3 CHRNA1 CHRNA3 CHRNA4 CHRNB2 CHRNB4 CHRND CHRNE CHRNG CHUK CLCN1 CLN8
CNKSR3 CNTN4 CPEB1 CPLX3 CPNE6 CRK CRKL CRYAA CSF2 CSNK1E CSNK2A1 CSNK2A2 CSNK2A3 CSPG5 CSRP3 CTNNB1 CTNND2 CTTN CUL3 CXADR CXCL12 CYLD DAPK1 DAPK2 DAPK3
DAXX DBN1 DCC DCLK3 DDX3X DENND1A DES DLG1 DLG4 DMPK DMTN DNM2 DOC2A DPYSL2 DRD2 DRD3 DRD5 DTNA DUSP10 DYNC1I1 DYRK1B EDN1 EDN2 EDN3 EEA1
EFCAB6 EGF EGFR EGLN1 EGR1 EGR2 EIF2AK3 ELP1 EMD EP300 EPHA10 EPHA2 EPHA3 EPHA8 EPHB2 EPOR ERBB2 ERBB3 ERBB4 ERN1 ERN2 ESPN ESR1 ESR2 EVL
EZR F10 F2R F7 FBXO11 FGF6 FGFR1 FGFR2 FGFRL1 FKBP1B FLT1 FN1 FOXC1 FOXC2 FOXO1 FRMPD4 FRS2 FSD2 FXYD1 FYN GAA GAB2 GATA4 GDF2 GHSR
GIP GIPC1 GJA1 GLI2 GLI3 GLRA1 GNAO1 GRB2 GRIN1 GRIN2A GRIN2B GRK2 GRK5 GSK3A GSK3B GTF2A1 GUCY2F HAND1 HAP1 HBEGF HCLS1 HCN2 HCN4 HDAC1 HDAC4
HDAC5 HECTD1 HEPACAM HIPK2 HIPK3 HIPK4 HOMER1 HRAS HRC HSP90AA1 HSP90AB1 HSPB7 HTR7 HTT IBTK IGF1R IGSF8 IKBKB IKBKE IL6R IL6ST ILK INPPL1 INSR INSRR
INVS IRAK1 IRS2 IRX5 ITGA2 ITGA4 ITGB3 ITK ITPR1 ITSN1 JAK1 JAK2 JAK3 JUP KALRN KANK1 KCNB2 KCNE2 KCNG2 KCNIP2 KCNJ12 KCNQ4 KDR KHDRBS1 KIF1A
KIF1B KIF3B KIF4A KIF5B KIT KLHL41 KLK14 KRAS KSR1 KSR2 LATS1 LATS2 LBX1 LHX5 LIMK1 LIMK2 LMNA LRRK2 LTK LY6G6F LYN LZTS1 MACF1 MADD MAK
MAP1S MAP2K1 MAP2K2 MAP2K3 MAP2K5 MAP2K6 MAP2K7 MAP3K1 MAP3K10 MAP3K11 MAP3K12 MAP3K13 MAP3K14 MAP3K19 MAP3K2 MAP3K20 MAP3K21 MAP3K3 MAP3K4 MAP3K5 MAP3K6 MAP3K7 MAP3K9 MAP4K1 MAP4K2
MAP4K3 MAP4K5 MAPK1 MAPK11 MAPK12 MAPK15 MAPK3 MAPK7 MAPK8 MAPK8IP1 MAPK8IP2 MAPK8IP3 MAPKAPK2 MAPKAPK5 MARK2 MARK3 MARK4 MAST1 MAST2 MAST4 MASTL MATK MB MDFI MECOM
MEF2C MESP1 MIB1 MIB2 MINK1 MIP MIXL1 MPZ MRTFB MSX2 MTOR MTRFR MUSK MYBPC2 MYBPC3 MYBPH MYC MYF6 MYH10 MYH11 MYH2 MYH3 MYH4 MYH6 MYH7
MYH9 MYL1 MYL11 MYL2 MYL3 MYL4 MYL6 MYL6B MYL7 MYL9 MYLK MYO1E MYO5A MYO7A MYO9B MYOCD MYOD1 MYOG MYOM1 MYOT MYOZ1 NCAN NCDN NCF1B NCK1
NCK2 NCOR2 NEB NEBL NEDD4 NEFL NEFM NEK10 NEK11 NEK4 NEK6 NEK8 NEK9 NETO1 NEU2 NF2 NFKB2 NFKBIA NFKBIB NFKBID NFKBIE NFKBIL1 NHERF4 NIM1K NKX2-5
NLRP12 NMRK2 NMU NODAL NOS1 NOS2 NOS3 NOTCH1 NOTCH4 NPM1 NPR1 NPTN NRAP NRG1 NUAK1 NUAK2 NYAP1 OBSCN OBSL1 ONECUT1 OPRD1 OXSR1 OXT P2RX3 PAK1
PAK2 PAK3 PAK4 PAX7 PCK1 PCLO PDE5A PDGFA PDGFRA PDGFRB PDLIM3 PDPK1 PDPK2P PDPN PGAM2 PHKG1 PHKG2 PHLDA3 PIM1 PIM3 PKD1 PKDCC PKIA PKIG PKMYT1
PKN1 PKN3 PLAT PLG PLK1 PLK2 PLK3 PLK5 PMCH PNCK POU6F1 PPFIA3 PPFIA4 PPP1R12A PPP1R12B PPP1R27 PRKAA1 PRKACA PRKACB PRKACG PRKAR1B PRKAR2A PRKCA PRKCB PRKCD
PRKCE PRKCG PRKCI PRKCQ PRKCZ PRKD1 PRKD2 PRKDC PRKG1 PRKG2 PRKN PROK2 PROX1 PSEN1 PSEN2 PSKH1 PSKH2 PSMD10 PTCD2 PTEN PTGS1 PTGS2 PTK2 PTK2B PTPN11
PTPRJ PXN RAB3A RAB5A RARA RARB RASA1 RASGRF1 RET RHOA RHOT2 RICTOR RIMS1 RIPK1 RIPK2 RIPK3 ROCK1 ROR1 ROR2 RPH3AL RPS6KA1 RPS6KA4 RPS6KA6 RPS6KB1 RXRA
RYR1 RYR2 RYR3 SBK2 SCN4A SCN5A SCYL2 SFN SGCA SGK2 SH2B2 SH2D3C SH3GL2 SHC3 SHH SIK1 SIK3 SIRT1 SLC14A1 SLC24A2 SLC8A1 SLK SMAD3 SMAD4 SMAD7
SMARCD3 SMDT1 SMPX SMURF2 SMYD1 SNAP25 SNCA SNCG SNPH SNRK SNTA1 SOCS1 SOCS3 SORBS1 SORBS3 SOX2 SPEG SPHK1 SPTA1 SPTAN1 SPTBN1 SPTBN2 SPTBN4 SPTBN5 SQSTM1
SRC SRF SRI SRPK2 SRPK3 STAR STAT1 STAT3 STAT5B STK11 STK25 STK32A STK32C STX1A STX4 SUFU SVIL SYK SYNGR1 SYNJ1 SYNPO SYP TAB1 TACR1 TACR3
TAFAZZIN TAOK2 TAOK3 TCAP TCF3 TEC TEK TESK2 TGFBR1 TGFBR2 TGFBR3 TH THRA TIE1 TLX2 TMEM260 TMOD4 TNFRSF1B TNFSF14 TNIK TNK2 TNNC1 TNNC2 TNNI1 TNNI2
TNNI3 TNNI3K TNNT1 TNNT2 TNNT3 TONSL TP53 TP73 TPM1 TPM3 TRAF2 TRAF5 TRAF6 TRDN TRIB1 TRIB3 TRIM28 TRIOBP TSC1 TSC2 TSHZ3 TSSK1B TSSK2 TSSK4 TSSK6
TTBK1 TTN UACA UHMK1 ULK1 ULK2 ULK3 UPK3A VASP VCAM1 VDR VEGFB VGF VRK3 VTN WAS WASF2 WASL WIPF1 WNK2 WNT11 XIRP1 YES1 YWHAB YWHAE
YWHAG YWHAH YWHAQ YWHAZ ZC3H3 ZDHHC15 ZMIZ1

Kinase: MYLK2 (myosin light chain kinase 2)
